TSPAN6 (Homo sapiens): relations recorded in MSigDB transcription factor motif sets

TSPAN6 has its expression controlled by CUX1; FOXO4; HSF1; HSF2; KAT2B; LEF1; NF1; ONECUT1; STAT5A; STAT5B; ZEB1.